Organism: Mus musculus
Source: CellMarker 2.0
Tissue: Cerebral cortex
Condition: normal

Marker genes (5):
- Arx (aristaless related homeobox): experiment (PMID 34912114)
- DLX6AS-1: experiment (PMID 34912114)
- GABA: experiment (PMID 34912114)
- Gad1 (glutamate decarboxylase 1): experiment (PMID 34912114)
- Slc32a1 (solute carrier family 32 (GABA vesicular transporter), member 1): experiment (PMID 34912114)

Cell type: Inhibitory interneuron, Cerebral cortex
Cell Ontology: CL:0000498
Papers: Individual human cortical progenitors can produce excitatory and inhibitory neurons. Nature 2021 (PMID 34912114)
